Gene set: ubr4
Organism: Homo sapiens
Source: Harmonizome dataset GeneRIF Biological Term Annotations
Set type: biological term
Association: gene-biological term associations from literature-supported statements describing functions of genes
Measurement: association by literature curation
ubiquitin protein ligase E3 component n-recognin 4. The protein encoded by this gene is an E3 ubiquitin-protein ligase that interacts with the retinoblastoma-associated protein in the nucleus and with calcium-bound calmodulin in the cytoplasm. The encoded protein appears to be a cytoskeletal component in the cytoplasm and part of the chromatin scaffold in the nucleus. In addition, this protein is a target of the human papillomavirus type 16 E7 oncoprotein. [provided by RefSeq, Aug 2010] (NCBI Entrez Gene Database, 23352)

Genes (2):
STAT2, UBR4
